# X-linked cleft palate with or without ankyloglossia

Organism: Mus musculus
Source: Rat Genome Database disease ontology annotations
Evidence codes: IAGP association of genotype and phenotype; ISO sequence orthology

A cleft palate that has material basis in mutation in the TBX22 gene on chromosome Xq21.

Genes annotated directly (1):
- Tbx22 (T-box 22): IAGP from MouseDO; ISO from CTD; ISO from OMIM; 1 more

Identifier: DOID:0060613
Synonyms: CPX; X-linked cleft palate; X-linked cleft palate and ankyloglossia
Parent terms: is a X-linked monogenic disease; is a cleft palate
